# cell volume homeostasis

Organism: Arabidopsis thaliana
Source: Gene Ontology annotations
Aspect: biological process
Evidence codes: IEA electronic annotation

Any process involved in maintaining the steady state of a cell's volume. The cell's volume refers to the three-dimensional space occupied by a cell.

Genes annotated directly (1):
- AT5G62290 (nucleotide-sensitive chloride conductance regulator (ICln) family protein): involved in, IEA

Further genes annotated to more specific terms (3):
AT5G46220, PKL, WAK2

Identifier: GO:0006884
Synonyms: regulation of cell volume
Parent terms: is a regulation of cell size; is a cellular homeostasis
Child terms with annotated genes: intracellular water homeostasis (3)
